MP:0003932 abnormal molar crown morphology
Mus musculus, Enrichr library MGI Mammalian Phenotype 2017

Set type: genes associated with a phenotype

Genes (16):
- Ambn (ameloblastin)
- Amelx (amelogenin, X-linked)
- Chuk (conserved helix-loop-helix ubiquitous kinase)
- Eda (ectodysplasin-A)
- Edaradd (EDAR associated via death domain)
- Lrp4 (low density lipoprotein receptor-related protein 4)
- Lrp6 (low density lipoprotein receptor-related protein 6)
- Nectin1 (nectin cell adhesion molecule 1)
- Ngfr (nerve growth factor receptor (TNFR superfamily, member 16))
- Nkx2-3 (NK2 homeobox 3)
- Ostm1 (osteopetrosis associated transmembrane protein 1)
- Rps6ka3 (ribosomal protein S6 kinase A3)
- Sostdc1 (sclerostin domain containing 1)
- Sp6 (trans-acting transcription factor 6)
- Spry2 (sprouty RTK signaling antagonist 2)
- Wnt10a (WNT family member 10A)
